# TMEM147-AS1

Organism: Homo sapiens
Source: Enrichr library lncHUB lncRNA Co-Expression
Set type: genes whose expression correlates most with the named gene across public RNA-seq samples
Resource: https://amp.pharm.mssm.edu/lnchub/

Genes (100):
NSG1, SLC7A4, DET1, KCNG2, MFSD12, ACCSL, SGCD, CDK2, C10orf90, PNMA3, NARF, CAPN3, FLYWCH1, PNMA6A, GAPDHS, SLC6A17, ZNF749, TSPAN10, PARVB, EXTL1, TRPM1, SOX1, GYG2, CABLES1, RGS12,
ABCB5, TYRO3, TYRP1, STK32A, CA14, MGAT5B, RAB38, LZTS1, RENBP, CLCN7, RGS20, PAX3, CLN6, GPR143, VAT1, P2RX7, MAP3K11, EFCAB5, TMEM201, ASB11, MMP17, CCDC140, FZD9, LRMDA, FNDC10,
CHCHD6, LRRN4CL, SOX10, AP5B1, SLC27A1, SPACA1, ST6GALNAC2, TMEM200C, WDR81, MLANA, TFAP2A, OCA2, PMEL, PIP4K2A, FAM53B, HACD1, ST3GAL6, PLXNC1, PKNOX2, TBC1D16, RASGRP3, PPT2, HSPB2, HPS4, DIPK1B,
KCNAB2, TEKTIP1, TBC1D7, RTTN, MITF, SNX8, SLC24A5, PIR, ALX1, IRF4, HACL2, CRTAC1, NANOS1, ADCK1, TMEM147, C16orf96, ART5, R3HCC1L, GLMP, ST3GAL4, LNP1, GYPC, LGI3, VPS33B, TNFRSF14
